Organism: Homo sapiens
Source: Harmonizome dataset GO Biological Process Annotations 2025
Set type: biological process
Association: gene-biological process associations from curated gene annotations
Measurement: association by literature curation

Genes (11):
DUSP19, GSTP1, NPPA, PDCD4, ZNF675, PTPN22, SERPINB3, DNAJA1, AIDA, MAPK8IP1, HIPK3

Gene list: negative regulation of JUN kinase activity
Any process that stops, prevents, or reduces the frequency, rate or extent of JUN kinase activity. (Gene Ontology, GO_0043508)
Link: http://amigo.geneontology.org/amigo/term/GO:0043508
